autosomal recessive intellectual developmental disorder 77
Drosophila melanogaster, Alliance of Genome Resources disease annotations

An autosomal recessive intellectual developmental disorder that is characterized by global developmental delay with variably impaired cognitive development apparent from infancy and that has material basis in homozygous mutation in the CEP104 gene on chromosome 1p36.

Identifier: DOID:0081236
Synonyms: MRT77
Parent terms: is a autosomal recessive intellectual developmental disorder
Evidence codes: IEA electronic annotation

Associated genes (1):
- CG10137 (uncharacterized protein): implicated via orthology, IEA based on CEP104 (Hsa)
